Organism: Homo sapiens
Source: Enrichr library Virus-Host PPI P-HIPSTer 2020
Set type: human proteins that interact, or are predicted to interact, with a virus or viral protein
Resource: http://phipster.org/

Genes (42):
- AP2A1 (adaptor related protein complex 2 subunit alpha 1)
- ARHGEF4 (Rho guanine nucleotide exchange factor 4)
- ATM (ATM serine/threonine kinase)
- BAG3 (BAG cochaperone 3)
- BRCA1 (BRCA1 DNA repair associated)
- BRDT (bromodomain testis associated)
- CD8A (CD8 subunit alpha)
- CDK2 (cyclin dependent kinase 2)
- CSNK2A1 (casein kinase 2 alpha 1)
- CTNNB1 (catenin beta 1)
- DIAPH1 (diaphanous related formin 1)
- ELAVL1 (ELAV like RNA binding protein 1)
- EZR (ezrin)
- FASLG (Fas ligand)
- FMNL1 (formin like 1)
- FN1 (fibronectin 1)
- GRB2 (growth factor receptor bound protein 2)
- GSK3B (glycogen synthase kinase 3 beta)
- HSP90AA1 (heat shock protein 90 alpha family class A member 1)
- LILRB1 (leukocyte immunoglobulin like receptor B1)
- LRRK2 (leucine rich repeat kinase 2)
- PFAS (phosphoribosylformylglycinamidine synthase)
- RB1 (RB transcriptional corepressor 1)
- RBL1 (RB transcriptional corepressor like 1)
- RBL2 (RB transcriptional corepressor like 2)
- SFN (stratifin)
- SRC (SRC proto-oncogene, non-receptor tyrosine kinase)
- SRPK2 (SRSF protein kinase 2)
- STAT1 (signal transducer and activator of transcription 1)
- STAT3 (signal transducer and activator of transcription 3)
- TARS1 (threonyl-tRNA synthetase 1)
- TRIB3 (tribbles pseudokinase 3)
- UBC (ubiquitin C)
- VARS1 (valyl-tRNA synthetase 1)
- VCAM1 (vascular cell adhesion molecule 1)
- WASF1 (WASP family member 1)
- YWHAB (tyrosine 3-monooxygenase/tryptophan 5-monooxygenase activation protein beta)
- YWHAE (tyrosine 3-monooxygenase/tryptophan 5-monooxygenase activation protein epsilon)
- YWHAG (tyrosine 3-monooxygenase/tryptophan 5-monooxygenase activation protein gamma)
- YWHAH (tyrosine 3-monooxygenase/tryptophan 5-monooxygenase activation protein eta)
- YWHAQ (tyrosine 3-monooxygenase/tryptophan 5-monooxygenase activation protein theta)
- YWHAZ (tyrosine 3-monooxygenase/tryptophan 5-monooxygenase activation protein zeta)

Set: Human papillomavirus 127 E2
